Disease: neurodevelopmental disorder with microcephaly, cataracts, and renal abnormalities
Species: Mus musculus
Database: Alliance of Genome Resources disease annotations
Description: An autosomal recessive intellectual developmental disorder that is characterized by global developmental delay, microcephaly, cataracts, and renal abnormalities and that has material basis in homozygous mutation of the GEMIN4 gene on chromosome 17p13.
Identifier: DOID:0081263
Synonyms: GEMIN4-RELATED CONDITION; NEDMCR; NEDMCR syndrome
Parent terms: is a autosomal recessive intellectual developmental disorder; is a microcephaly; is a kidney disease; is a cataract
Evidence codes: IEA electronic annotation

Associated genes (1):
- Gemin4 (gem nuclear organelle associated protein 4): implicated via orthology, IEA based on GEMIN4 (Hsa)
